Early neutrophil, Bone marrow
Homo sapiens, CellMarker 2.0

Papers: Coexpression of CD71 and CD117 Identifies an Early Unipotent Neutrophil Progenitor Population in Human Bone Marrow. Immunity 2020 (PMID 32814027)
Tissue: Bone marrow
Condition: normal

Marker genes (1):
- TFRC (transferrin receptor): reported as CD71; experiment (PMID 32814027)
